Gene set: GOBP_PYRIMIDINE_NUCLEOSIDE_MONOPHOSPHATE_CATABOLIC_PROCESS
Species: Homo sapiens
Database: MSigDB 2026.2.Hs, GO biological process
Description: pyrimidine nucleoside monophosphate catabolic process
Exact source: GO:0009131

Members (10):
- CDA (cytidine deaminase)
- DPYD (dihydropyrimidine dehydrogenase)
- DPYS (dihydropyrimidinase)
- NT5C (5', 3'-nucleotidase, cytosolic)
- NT5C3A (5'-nucleotidase, cytosolic IIIA)
- NT5M (5',3'-nucleotidase, mitochondrial)
- TYMP (thymidine phosphorylase)
- UPB1 (beta-ureidopropionase 1)
- UPP1 (uridine phosphorylase 1)
- UPP2 (uridine phosphorylase 2)
